Organism: Homo sapiens
Source: Enrichr library DisGeNET
Set type: genes associated with a disease
Resource: https://www.disgenet.org

Genes (10):
ACVR2A, EXT1, EXT2, GPC4, HSPG2, MMP12, MSC, SDC2, SLC35B2, UXS1

Gene set: Osteochondromatosis
